# nerve development (GO:0021675)

Organism: Mus musculus
Source: miEAA, GO Annotations indirect mature

microRNAs (61):
- mmu-let-7b-5p
- mmu-let-7d-5p
- mmu-miR-1195
- mmu-miR-124-3p
- mmu-miR-124-5p
- mmu-miR-136-5p
- mmu-miR-146a-5p
- mmu-miR-146b-5p
- mmu-miR-149-5p
- mmu-miR-15a-5p
- mmu-miR-17-5p
- mmu-miR-181a-5p
- mmu-miR-1894-3p
- mmu-miR-1968-5p
- mmu-miR-1a-3p
- mmu-miR-1b-5p
- mmu-miR-200a-3p
- mmu-miR-206-3p
- mmu-miR-223-3p
- mmu-miR-23a-3p
- mmu-miR-23b-3p
- mmu-miR-24-3p
- mmu-miR-26a-5p
- mmu-miR-3057-5p
- mmu-miR-3082-5p
- mmu-miR-3089-5p
- mmu-miR-30a-5p
- mmu-miR-30d-5p
- mmu-miR-30e-5p
- mmu-miR-3102-5p
- mmu-miR-324-3p
- mmu-miR-329-3p
- mmu-miR-34b-5p
- mmu-miR-362-3p
- mmu-miR-381-3p
- mmu-miR-452-5p
- mmu-miR-466b-3p
- mmu-miR-466c-3p
- mmu-miR-466d-5p
- mmu-miR-466f-3p
- mmu-miR-466i-3p
- mmu-miR-466i-5p
- mmu-miR-466k
- mmu-miR-466l-3p
- mmu-miR-466l-5p
- mmu-miR-466m-3p
- mmu-miR-466o-3p
- mmu-miR-466p-3p
- mmu-miR-466q
- mmu-miR-495-3p
- mmu-miR-5098
- mmu-miR-5101
- mmu-miR-5122
- mmu-miR-5126
- mmu-miR-539-5p
- mmu-miR-541-5p
- mmu-miR-665-3p
- mmu-miR-700-3p
- mmu-miR-759
- mmu-miR-804
- mmu-miR-9-5p
